Organism: Aspergillus nidulans FGSC A4
Source: Gene Ontology annotations
Aspect: biological process
Evidence codes: IEA electronic annotation

Genes annotated directly (1):
- ANIA_04477 (putative amino acid transporter): involved in, IEA

GO term: L-arginine transmembrane export from vacuole
The directed movement of L-arginine out of the vacuole, across the vacuolar membrane.
Identifier: GO:1990818
Parent terms: is a amino acid transmembrane export from vacuole; is a L-arginine transmembrane transport
